Organism: Homo sapiens
Source: DisGeNET, all sources
Class: Sign or Symptom

Score 0.3 or more (84):
TNF, CALCA, HMGB1, IL1B, TAC1, TRPV1, ADM, AGER, AGT, AIF1, ALOX12, ALOX5, AVP, BDKRB1, BDKRB2, CACNA2D1, CAMK2A, CCKBR, CNR1, CNR2, COMT, CRHR1, CSK, DRD3, EDN1,
FOS, GDNF, GFAP, GRIN1, GRIN2B, HOXD1, HTR2A, IGF1, IL1A, IL1RN, IL6, CXCL8, IL10, INSR, ITGA2, KNG1, MC1R, MMP3, MPZ, NGF, NOS1, NOS2, NTF3, TNFRSF11B, OPRM1,
P2RX3, PDYN, PNOC, PRKCE, PRKCG, PRKCZ, MAPK1, MAPK3, MAPK7, MAPK8, MAPK9, PTGER1, PTGS1, PTGS2, PTHLH, RAF1, SCN10A, CCL2, SPARC, SYN2, TACR1, THBD, VIP, CACNA1H, TRPA1,
CARTPT, MFN2, PROKR1, SCN11A, P2RX2, GAL, SLC12A5, TRPV4, PROK2

Score below 0.1, mostly text-mined (30):
TAT, TLR4, ADA, ADAR, ANXA5, CALB2, CDK5, ATF2, IL4, IL13, LRP1, REG3A, RP9, ST3GAL4, SLC1A2, STAT3, TBCA, NR2C2, UPK3A, NIPSNAP1, SIGMAR1, PDAP1, AAK1, LPIN1, METTL9,
PGPEP1, SLC17A7, PIEZO2, HCAR2, AGRN

Disease: Tactile Allodynia
UMLS: C0751213
